Organism: Danio rerio
Source: Gene Ontology annotations
Aspect: cellular component
Evidence codes: IBA biological aspect of ancestor; IEA electronic annotation

Genes annotated directly (4):
- lsm3 (LSM3 homolog, U6 small nuclear RNA and mRNA degradation associated): part of, IEA
- lsm6 (LSM6 homolog, U6 small nuclear RNA and mRNA degradation associated): part of, IBA
- lsm7 (LSM7 homolog, U6 small nuclear RNA and mRNA degradation associated): part of, IBA
- lsm8 (LSM8 homolog, U6 small nuclear RNA associated): part of, IEA; IBA

GO term: U6 snRNP
A ribonucleoprotein complex that contains small nuclear RNA U6, the Lsm2-8 heptameric ring complex, as well as several proteins that are unique to the U6 snRNP, most of which remain associated with the U6 snRNA both while the U6 snRNP is free or assembled into the U4/U6 snRNP or into a series of spliceosomal complexes.
Identifier: GO:0005688
Synonyms: snRNP U6
Parent terms: is a spliceosomal snRNP complex
